Organism: Schizosaccharomyces pombe
Source: PomBase single-locus phenotype annotations (part 2 of 2)

Genes whose perturbation gives this phenotype, continued:
- ptf2: ptf2delta (deletion, competitive growth assay) PMID:35820914
- pth4: pth4delta (deletion, competitive growth assay) PMID:35820914
- ptn1: ptn1delta (deletion, cell growth assay) PMID:34250083
- pus2: pus2delta (deletion, cell growth assay) PMID:34250083; pus2delta (deletion, competitive growth assay) PMID:35820914
- pxd1: pxd1delta (deletion, cell growth assay) PMID:34250083
- pxp2: pxp2delta (deletion, competitive growth assay) PMID:35820914
- pyk1: pyk1-T343A (amino_acid_mutation, Not assayed or wild type, cell growth assay) PMID:32319721
- pyp1: pyp1delta (deletion, cell growth assay) PMID:34250083; pyp1delta (deletion, cell growth assay) PMID:25102102; pyp1delta (deletion, cell growth assay) PMID:20075862
- pyp2: pyp2delta (deletion, cell growth assay) PMID:34250083
- pyp3: pyp3delta (deletion, cell growth assay) PMID:34250083
- pzh1: pzh1delta (deletion, competitive growth assay) PMID:35820914
- rad13: rad13delta (deletion, competitive growth assay) PMID:35820914
- rad55 (DNA recombination mediator, RecA family ATPase Rad55/Rhp55): rad55delta (deletion, competitive growth assay) PMID:35820914
- raf2: raf2delta (deletion, competitive growth assay) PMID:35820914
- rap1: rap1delta (deletion, competitive growth assay) PMID:35820914
- ras1: ras1delta (deletion, competitive growth assay) PMID:35820914
- rbd2: rbd2delta (deletion, cell growth assay) PMID:34250083
- rbd4: rbd4delta (deletion, cell growth assay) PMID:34250083
- rcr1: rcr1delta (deletion, cell growth assay) PMID:34250083
- rdi1: rdi1delta (deletion, competitive growth assay) PMID:35820914
- reb1: reb1delta (deletion, cell growth assay) PMID:24463365; reb1delta (deletion, cell growth assay) PMID:34250083
- rec11: rec11delta (deletion, cell growth assay) PMID:34250083
- rec6: rec6delta (deletion, competitive growth assay) PMID:35820914
- reg1: reg1delta (deletion, cell growth assay) PMID:34250083
- rer1: rer1delta (deletion, cell growth assay) PMID:34250083
- rex2: rex2delta (deletion, cell growth assay) PMID:34250083
- rga2: rga2delta (deletion, cell growth assay) PMID:34250083
- rho3: rho3delta (deletion, cell growth assay) PMID:34250083
- rho4: rho4delta (deletion, cell growth assay) PMID:34250083
- rhp1602: rhp1602delta (deletion, cell growth assay) PMID:34250083
- rhp23: rhp23delta (deletion, competitive growth assay) PMID:35820914
- rhp6: rhp6delta (deletion, competitive growth assay) PMID:35820914
- rkr1: rkr1delta (deletion, cell growth assay) PMID:34250083
- rmr1: rmr1delta (deletion, cell growth assay) PMID:34250083
- rnc1: rnc1delta (deletion, competitive growth assay) PMID:35820914
- rnf10: rnf10delta (deletion, competitive growth assay) PMID:35820914
- rpb10: rpb10+ (wild_type, Overexpression, cell growth assay) PMID:20536828
- rpl102: rpl102delta (deletion, competitive growth assay) PMID:35820914
- rpl1101: rpl1101delta (deletion, competitive growth assay) PMID:35820914
- rpl1102: rpl1102delta (deletion, cell growth assay) PMID:34250083
- rpl1201: rpl1201delta (deletion, cell growth assay) PMID:28388826
- rpl15: rpl15delta (deletion, cell growth assay) PMID:28388826
- rpl1901: rpl1901+ (wild_type, Not assayed or wild type, Other) PMID:39358553
- rpl1902: rpl1902delta (deletion, competitive growth assay) PMID:35820914
- rpl2001: rpl2001delta (deletion, cell growth assay) PMID:34250083; rpl2001delta (deletion, competitive growth assay) PMID:35820914
- rpl2101 (60S ribosomal protein eL21): rpl2101delta (deletion, competitive growth assay) PMID:35820914
- rpl2301: rpl2301delta (deletion, competitive growth assay) PMID:35820914
- rpl2401: rpl2401delta (deletion, competitive growth assay) PMID:35820914
- rpl26: rpl26delta (deletion, cell growth assay) PMID:34250083
- rpl2801: rpl2801delta (deletion, competitive growth assay) PMID:35820914
- rpl302: rpl302delta (deletion, competitive growth assay) PMID:35820914
- rpl39: rpl39delta (deletion, competitive growth assay) PMID:35820914
- rpl4102: rpl4102delta (deletion, cell growth assay) PMID:34250083
- rpl42: rpl42delta (deletion, cell growth assay) PMID:28388826
- rpl4301: rpl4301delta (deletion, competitive growth assay) PMID:35820914
- rpl501 (60S ribosomal protein uL18): rpl501delta (deletion, competitive growth assay) PMID:35820914
- rpl901: rpl901delta (deletion, competitive growth assay) PMID:35820914
- rpl902: rpl902delta (deletion, competitive growth assay) PMID:35820914
- rpp201: rpp201delta (deletion, cell growth assay) PMID:34250083
- rps002: rps002delta (deletion, cell growth assay) PMID:28388826
- rps101: rps101delta (deletion, competitive growth assay) PMID:35820914
- rps1201 (40S ribosomal protein eS12): rps1201delta (deletion, competitive growth assay) PMID:35820914
- rps1401: rps1401delta (deletion, cell growth assay) PMID:34250083
- rps1502: rps1502delta (deletion, competitive growth assay) PMID:35820914
- rps1602: rps1602delta (deletion, competitive growth assay) PMID:35820914
- rps1801 (40S ribosomal protein uS13): rps1801delta (deletion, cell growth assay) PMID:34250083
- rps1901: rps1901delta (deletion, competitive growth assay) PMID:35820914
- rps1902: rps1902delta (deletion, cell growth assay) PMID:34250083
- rps2202: rps2202delta (deletion, cell growth assay) PMID:34250083
- rps2401: rps2401delta (deletion, cell growth assay) PMID:34250083
- rqc1: rqc1delta (deletion, cell growth assay) PMID:34250083
- rqt2: rqt2delta (deletion, competitive growth assay) PMID:35820914
- rrf1: rrf1delta (deletion, competitive growth assay) PMID:35820914
- rrp16: rrp16delta (deletion, cell growth assay) PMID:34250083
- rsa1: rsa1delta (deletion, competitive growth assay) PMID:35820914
- rsv2: rsv2+ (wild_type, Overexpression, cell growth assay) PMID:22212525; rsv2delta (deletion, cell growth assay) PMID:34984977
- rtr1 (RNA polymerase II CTD phosphatase Rtr1): rtr1delta (deletion, competitive growth assay) PMID:35820914
- ryh1: ryh1delta (deletion, competitive growth assay) PMID:35820914
- saf5: saf5delta (deletion, competitive growth assay) PMID:35820914
- san1: san1delta (deletion, cell growth assay) PMID:34250083
- saw1: saw1delta (deletion, competitive growth assay) PMID:35820914
- sck1 (serine/threonine protein kinase S6K family Sck1): sck1delta (deletion, cell growth assay) PMID:19409973
- sck2: sck2delta (deletion, cell growth assay) PMID:34250083; sck2delta (deletion, cell growth assay) PMID:34984977; sck2delta (deletion, cell growth assay) PMID:24463365; 6 more
- scr1: scr1delta (deletion, cell growth assay) PMID:41154583
- sdh1: sdh1+ (wild_type, Overexpression, cell growth assay) PMID:23640107
- sdh6: sdh6delta (deletion, competitive growth assay) PMID:35820914
- sds23: sds23+ (wild_type, Overexpression, cell growth assay) PMID:20536828; sds23delta (deletion, competitive growth assay) PMID:35820914
- sei1: sei1delta (deletion, cell growth assay) PMID:34250083
- set3: set3delta (deletion, cell growth assay) PMID:34250083
- sfc4: sfc4delta (deletion, competitive growth assay) PMID:35820914
- sfk1: sfk1delta (deletion, competitive growth assay) PMID:35820914
- sft1: sft1delta (deletion, competitive growth assay) PMID:35820914
- sgf11: sgf11delta (deletion, cell growth assay) PMID:34250083
- sgp1: sgp1delta (deletion, cell growth assay) PMID:34250083
- shd1: shd1delta (deletion, cell growth assay) PMID:24463365
- sif2: sif2delta (deletion, competitive growth assay) PMID:35820914
- sir2: sir2delta (deletion, cell growth assay) PMID:34464389
- ski7: ski7delta (deletion, cell growth assay) PMID:34250083
- slc1: slc1delta (deletion, cell growth assay) PMID:34250083
- snf30: snf30delta (deletion, cell growth assay) PMID:34250083
- snf59: snf59delta (deletion, cell growth assay) PMID:34250083
- sno1: sno1delta (deletion, competitive growth assay) PMID:35820914
- snp27 (U4/U5/U6 small nuclear ribonucleoprotein complex subunit): snp27delta (deletion, competitive growth assay) PMID:35820914
- snt1: snt1delta (deletion, cell growth assay) PMID:34250083
- snx3: snx3delta (deletion, cell growth assay) PMID:34250083
- snx41: snx41delta (deletion, cell growth assay) PMID:34250083
- sor1: sor1delta (deletion, competitive growth assay) PMID:35820914
- spa2: spa2delta (deletion, cell growth assay) PMID:34250083
- spk1: spk1+ (wild_type, Overexpression, cell growth assay) PMID:22212525
- spo5: spo5delta (deletion, competitive growth assay) PMID:35820914
- spo7: spo7delta (deletion, competitive growth assay) PMID:35820914
- SPOM_SPAC1002.20: SPAC1002.20delta (deletion, cell growth assay) PMID:34250083
- SPOM_SPAC1039.04: SPAC1039.04delta (deletion, competitive growth assay) PMID:35820914
- SPOM_SPAC1039.07C: SPAC1039.07cdelta (deletion, cell growth assay) PMID:34250083
- SPOM_SPAC11D3.01C (Con-6 family protein): SPAC11D3.01cdelta (deletion, cell growth assay) PMID:34250083
- SPOM_SPAC11D3.03C: SPAC11D3.03cdelta (deletion, competitive growth assay) PMID:35820914
- SPOM_SPAC11D3.17: SPAC11D3.17+ (wild_type, Overexpression, cell growth assay) PMID:33977597
- SPOM_SPAC1399.02: SPAC1399.02delta (deletion, competitive growth assay) PMID:35820914
- SPOM_SPAC13C5.04 (amidotransferase): SPAC13C5.04delta (deletion, competitive growth assay) PMID:35820914
- SPOM_SPAC144.01: SPAC144.01delta (deletion, cell growth assay) PMID:34250083; SPAC144.01delta (deletion, competitive growth assay) PMID:35820914
- SPOM_SPAC1565.03: SPAC1565.03delta (deletion, competitive growth assay) PMID:35820914
- SPOM_SPAC1687.23C: SPAC1687.23cdelta (deletion, cell growth assay) PMID:34250083
- SPOM_SPAC16E8.13: SPAC16E8.13delta (deletion, cell growth assay) PMID:34250083
- SPOM_SPAC17A2.07C (uncharacterized protein): SPAC17A2.07cdelta (deletion, cell growth assay) PMID:34250083
- SPOM_SPAC17A2.11: SPAC17A2.11delta (deletion, cell growth assay) PMID:34250083
- SPOM_SPAC17H9.06C: SPAC17H9.06cdelta (deletion, cell growth assay) PMID:34250083
- SPOM_SPAC1805.10: ccz1delta (deletion, cell growth assay) PMID:34250083
- SPOM_SPAC1952.10C: SPAC1952.10cdelta (deletion, cell growth assay) PMID:34250083
- SPOM_SPAC1B3.06C: SPAC1B3.06cdelta (deletion, cell growth assay) PMID:34250083
- SPOM_SPAC1F5.03C: SPAC1F5.03cdelta (deletion, competitive growth assay) PMID:35820914
- SPOM_SPAC22E12.18: SPAC22E12.18delta (deletion, competitive growth assay) PMID:35820914
- SPOM_SPAC22F8.03C: SPAC22F8.03cdelta (deletion, competitive growth assay) PMID:35820914
- SPOM_SPAC22H10.08: SPAC22H10.08delta (deletion, cell growth assay) PMID:34250083
- SPOM_SPAC23C4.09C: SPAC23C4.09cdelta (deletion, competitive growth assay) PMID:35820914
- SPOM_SPAC23D3.03C (GTPase-activating protein): SPAC23D3.03cdelta (deletion, competitive growth assay) PMID:35820914
- SPOM_SPAC23D3.13C: mon2delta (deletion, cell growth assay) PMID:34250083
- SPOM_SPAC25B8.09: SPAC25B8.09delta (deletion, competitive growth assay) PMID:35820914
- SPOM_SPAC27D7.09C: SPAC27D7.09cdelta (deletion, competitive growth assay) PMID:35820914
- SPOM_SPAC29E6.09: SPAC29E6.09delta (deletion, cell growth assay) PMID:34250083; SPAC29E6.09delta (deletion, competitive growth assay) PMID:35820914
- SPOM_SPAC2E1P3.01: SPAC2E1P3.01delta (deletion, cell growth assay) PMID:34250083
- SPOM_SPAC2F3.18C: SPAC2F3.18cdelta (deletion, cell growth assay) PMID:34250083
- SPOM_SPAC30C2.08: SPAC30C2.08delta (deletion, cell growth assay) PMID:34250083
- SPOM_SPAC30D11.02C: SPAC30D11.02cdelta (deletion, competitive growth assay) PMID:35820914
- SPOM_SPAC3A11.11C: SPAC3A11.11cdelta (deletion, cell growth assay) PMID:34250083
- SPOM_SPAC3A12.06C (sodium/calcium exchanger): SPAC3A12.06cdelta (deletion, cell growth assay) PMID:34250083
- SPOM_SPAC3C7.13C: SPAC3C7.13cdelta (deletion, cell growth assay) PMID:34250083
- SPOM_SPAC3F10.16C: SPAC3F10.16cdelta (deletion, competitive growth assay) PMID:35820914
- SPOM_SPAC3H1.08C: SPAC3H1.08cdelta (deletion, cell growth assay) PMID:24463365
- SPOM_SPAC3H8.04: SPAC3H8.04delta (deletion, cell growth assay) PMID:34250083
- SPOM_SPAC3H8.08C (transcription factor): SPAC3H8.08cdelta (deletion, competitive growth assay) PMID:35820914
- SPOM_SPAC458.02C: SPAC458.02cdelta (deletion, cell growth assay) PMID:34250083
- SPOM_SPAC4A8.06C: SPAC4A8.06cdelta (deletion, cell growth assay) PMID:34250083
- SPOM_SPAC4A8.14 (ribose-phosphate pyrophosphokinase): SPAC4A8.14delta (deletion, cell growth assay) PMID:34250083
- SPOM_SPAC4H3.01: SPAC4H3.01delta (deletion, cell growth assay) PMID:34250083
- SPOM_SPAC4H3.03C: SPAC4H3.03cdelta (deletion, cell growth assay) PMID:34250083
- SPOM_SPAC56E4.07 (N-acetyltransferase): SPAC56E4.07delta (deletion, competitive growth assay) PMID:35820914
- SPOM_SPAC57A10.08C: SPAC57A10.08cdelta (deletion, competitive growth assay) PMID:35820914
- SPOM_SPAC57A7.07C: mht1delta (deletion, competitive growth assay) PMID:35820914
- SPOM_SPAC630.07C: SPAC630.07cdelta (deletion, cell growth assay) PMID:34250083
- SPOM_SPAC637.03: SPAC637.03delta (deletion, competitive growth assay) PMID:35820914
- SPOM_SPAC683.02C: SPAC683.02cdelta (deletion, cell growth assay) PMID:34250083; SPAC683.02cdelta (deletion, competitive growth assay) PMID:35820914
- SPOM_SPAC694.02: SPAC694.02delta (deletion, cell growth assay) PMID:34984977
- SPOM_SPAC6F6.11C: SPAC6F6.11cdelta (deletion, competitive growth assay) PMID:35820914
- SPOM_SPAC6F6.13C: SPAC6F6.13cdelta (deletion, cell growth assay) PMID:34984977
- SPOM_SPAC6G10.10C: SPAC6G10.10cdelta (deletion, competitive growth assay) PMID:35820914
- SPOM_SPAC750.06C: SPAC750.06cdelta (deletion, competitive growth assay) PMID:35820914
- SPOM_SPAC7D4.08: SPAC7D4.08delta (deletion, cell growth assay) PMID:34250083; SPAC7D4.08delta (deletion, competitive growth assay) PMID:35820914
- SPOM_SPAC869.04: SPAC869.04delta (deletion, cell growth assay) PMID:34250083
- SPOM_SPAC8C9.04: SPAC8C9.04delta (deletion, cell growth assay) PMID:34250083
- SPOM_SPAC9.07C: SPAC9.07cdelta (deletion, cell growth assay) PMID:34250083
- SPOM_SPAC9.08C: SPAC9.08cdelta (deletion, competitive growth assay) PMID:35820914
- SPOM_SPAC977.05C: SPAC977.05cdelta (deletion, cell growth assay) PMID:34250083
- SPOM_SPACUNK4.09: SPACUNK4.09delta (deletion, cell growth assay) PMID:34250083
- SPOM_SPAP32A8.02: SPAP32A8.02delta (deletion, competitive growth assay) PMID:35820914
- SPOM_SPAPB18E9.04C: SPAPB18E9.04cdelta (deletion, cell growth assay) PMID:34250083
- SPOM_SPAPB1A10.13: SPAPB1A10.13delta (deletion, cell growth assay) PMID:34250083
- SPOM_SPAPB24D3.07C: SPAPB24D3.07cdelta (deletion, competitive growth assay) PMID:35820914
- SPOM_SPAPB8E5.08: SPAPB8E5.08delta (deletion, competitive growth assay) PMID:35820914
- SPOM_SPAPJ695.01C (uncharacterized protein): SPAPJ695.01cdelta (deletion, cell growth assay) PMID:34250083
- SPOM_SPBC1105.13C (uncharacterized protein): SPBC1105.13cdelta (deletion, competitive growth assay) PMID:35820914
- SPOM_SPBC13E7.07 (uncharacterized protein): SPBC13E7.07delta (deletion, cell growth assay) PMID:34250083
- SPOM_SPBC14C8.15: SPBC14C8.15delta (deletion, cell growth assay) PMID:34250083
- SPOM_SPBC14F5.10C: SPBC14F5.10cdelta (deletion, competitive growth assay) PMID:35820914
- SPOM_SPBC1604.03C: SPBC1604.03cdelta (deletion, cell growth assay) PMID:34250083
- SPOM_SPBC1683.02: dea3delta (deletion, competitive growth assay) PMID:35820914
- SPOM_SPBC16H5.08C: SPBC16H5.08cdelta (deletion, competitive growth assay) PMID:35820914
- SPOM_SPBC18H10.18C: SPBC18H10.18cdelta (deletion, competitive growth assay) PMID:35820914
- SPOM_SPBC1921.04C: SPBC1921.04cdelta (deletion, competitive growth assay) PMID:35820914
- SPOM_SPBC19C7.11: SPBC19C7.11delta (deletion, cell growth assay) PMID:34250083
- SPOM_SPBC20F10.02C: SPBC20F10.02cdelta (deletion, cell growth assay) PMID:34250083
- SPOM_SPBC215.06C: SPBC215.06cdelta (deletion, cell growth assay) PMID:34250083; SPBC215.06cdelta (deletion, cell growth assay) PMID:34984977
- SPOM_SPBC215.11C (aldo/keto reductase family protein): SPBC215.11cdelta (deletion, cell growth assay) PMID:34250083
- SPOM_SPBC21C3.14C: SPBC21C3.14cdelta (deletion, cell growth assay) PMID:34250083
- SPOM_SPBC21C3.15C: SPBC21C3.15cdelta (deletion, cell growth assay) PMID:34250083
- SPOM_SPBC26H8.13C: SPBC26H8.13c+ (wild_type, Overexpression, cell growth assay) PMID:33064911
- SPOM_SPBC2A9.02: SPBC2A9.02delta (deletion, competitive growth assay) PMID:35820914
- SPOM_SPBC2G5.01: SPBC2G5.01delta (deletion, cell growth assay) PMID:34250083
- SPOM_SPBC337.11: SPBC337.11delta (deletion, cell growth assay) PMID:34250083
- SPOM_SPBC405.02C: SPBC405.02cdelta (deletion, cell growth assay) PMID:34250083
- SPOM_SPBC409.08: SPBC409.08--144delGTT(5'-UTR) (partial_nucleotide_deletion, Not assayed or wild type, cell growth assay) PMID:30072377
- SPOM_SPBC428.10: SPBC428.10delta (deletion, cell growth assay) PMID:34250083
- SPOM_SPBC577.11: SPBC577.11delta (deletion, cell growth assay) PMID:34250083
- SPOM_SPBC800.12C: SPBC800.12cdelta (deletion, cell growth assay) PMID:34250083
- SPOM_SPBC83.19C: SPBC83.19cdelta (deletion, cell growth assay) PMID:34250083
- SPOM_SPBC887.02 (ClC chloride channel): SPBC887.02delta (deletion, cell growth assay) PMID:34250083
- SPOM_SPBC887.17: SPBC887.17delta (deletion, cell growth assay) PMID:34250083
- SPOM_SPBC9B6.11C: SPBC9B6.11cdelta (deletion, cell growth assay) PMID:34250083
- SPOM_SPBCPT2R1.01C: SPBCPT2R1.01cdelta (deletion, cell growth assay) PMID:34250083
- SPOM_SPBP35G2.04C: SPBP35G2.04cdelta (deletion, cell growth assay) PMID:34250083
- SPOM_SPBP4H10.16C: SPBP4H10.16cdelta (deletion, cell growth assay) PMID:34250083; SPBP4H10.16cdelta (deletion, cell growth assay) PMID:24463365
- SPOM_SPBPB10D8.02C: SPBPB10D8.02cdelta (deletion, competitive growth assay) PMID:35820914
- SPOM_SPBPB10D8.05C: ssu2delta (deletion, competitive growth assay) PMID:35820914
- SPOM_SPBPB10D8.07C: ssu4delta (deletion, competitive growth assay) PMID:35820914
- SPOM_SPBPB21E7.09: SPBPB21E7.09delta (deletion, cell growth assay) PMID:34250083
- SPOM_SPCC1020.07: SPCC1020.07delta (deletion, cell growth assay) PMID:34250083; SPCC1020.07delta (deletion, competitive growth assay) PMID:35820914
- SPOM_SPCC1020.13C (DDHD family phospholipase): SPCC1020.13cdelta (deletion, cell growth assay) PMID:34250083
- SPOM_SPCC126.01C: SPCC126.01cdelta (deletion, competitive growth assay) PMID:35820914
- SPOM_SPCC126.11C (rrm type RNA-binding protein): SPCC126.11cdelta (deletion, cell growth assay) PMID:34250083
- SPOM_SPCC126.12: SPCC126.12delta (deletion, cell growth assay) PMID:34250083
- SPOM_SPCC1450.12: SPCC1450.12delta (deletion, cell growth assay) PMID:34250083
- SPOM_SPCC1494.08C: SPCC1494.08cdelta (deletion, cell growth assay) PMID:34250083
- SPOM_SPCC1739.08C (dehydrogenase): SPCC1739.08cdelta (deletion, competitive growth assay) PMID:35820914
- SPOM_SPCC18.02 (transporter): SPCC18.02+ (wild_type, Overexpression, cell growth assay) PMID:23640107
- SPOM_SPCC18.10: SPCC18.10delta (deletion, cell growth assay) PMID:34250083
- SPOM_SPCC1840.07C: SPCC1840.07cdelta (deletion, cell growth assay) PMID:34250083
- SPOM_SPCC1919.04: SPCC1919.04delta (deletion, cell growth assay) PMID:34250083; SPCC1919.04delta (deletion, competitive growth assay) PMID:35820914
- SPOM_SPCC1919.07 (uncharacterized protein): SPCC1919.07delta (deletion, cell growth assay) PMID:34250083
- SPOM_SPCC23B6.02C: ecm1delta (deletion, cell growth assay) PMID:34250083
- SPOM_SPCC24B10.18: SPCC24B10.18delta (deletion, cell growth assay) PMID:34250083
- SPOM_SPCC306.11: SPCC306.11delta (deletion, competitive growth assay) PMID:35820914
- SPOM_SPCC320.03: rgt1delta (deletion, cell growth assay) PMID:34984977
- SPOM_SPCC330.19C: SPCC330.19cdelta (deletion, cell growth assay) PMID:34250083
- SPOM_SPCC4B3.06C: SPCC4B3.06cdelta (deletion, competitive growth assay) PMID:35820914
- SPOM_SPCC550.08: SPCC550.08delta (deletion, competitive growth assay) PMID:35820914
- SPOM_SPCC569.05C: SPCC569.05cdelta (deletion, cell growth assay) PMID:34250083
- SPOM_SPCC584.16C: SPCC584.16cdelta (deletion, competitive growth assay) PMID:35820914
- SPOM_SPCC61.05: SPCC61.05delta (deletion, cell growth assay) PMID:34250083
- SPOM_SPCC622.14: SPCC622.14delta (deletion, competitive growth assay) PMID:35820914
- SPOM_SPCC622.15C: SPCC622.15cdelta (deletion, competitive growth assay) PMID:35820914
- SPOM_SPCC63.06: wdr89delta (deletion, cell growth assay) PMID:34984977
- SPOM_SPCC63.13: SPCC63.13delta (deletion, cell growth assay) PMID:34250083
- SPOM_SPCC663.15C: SPCC663.15cdelta (deletion, cell growth assay) PMID:34250083
- SPOM_SPCC70.10 (uncharacterized protein): SPCC70.10delta (deletion, competitive growth assay) PMID:35820914
- SPOM_SPCC736.02 (uncharacterized protein): SPCC736.02delta (deletion, competitive growth assay) PMID:35820914
- SPOM_SPCC737.05: SPCC737.05delta (deletion, cell growth assay) PMID:34250083
- SPOM_SPCC737.07C (DNA polymerase alpha-associated DNA helicase A): SPCC737.07cdelta (deletion, cell growth assay) PMID:34250083
- SPOM_SPCC777.06C: SPCC777.06cdelta (deletion, competitive growth assay) PMID:35820914
- SPOM_SPCC794.03: SPCC794.03delta (deletion, competitive growth assay) PMID:35820914
- SPOM_SPCC965.10: SPCC965.10delta (deletion, competitive growth assay) PMID:35820914
- SPOM_SPNCRNA.189: SPNCRNA.189delta (deletion, cell growth assay) PMID:34984977
- SPOM_SPRRNA.47: SPRRNA.47delta (deletion, cell growth assay) PMID:23874875
- spx2 (SPX/EXS domain-containing protein): spx2delta (deletion, cell growth assay) PMID:34250083
- srm1: srm1delta (deletion, competitive growth assay) PMID:35820914
- sro7: sro7delta (deletion, competitive growth assay) PMID:35820914
- srp14 (signal recognition particle subunit Srp14): srp14delta (deletion, cell growth assay) PMID:34250083
- ssd1 (succinate-semialdehyde dehydrogenase (NAD(P)(+))): ssd1delta (deletion, competitive growth assay) PMID:35820914
- ste11: ste11+ (wild_type, Overexpression, cell growth assay) PMID:22212525
- ste20: ste20delta (deletion, competitive growth assay) PMID:35820914
- sts5: sts5delta (deletion, cell growth assay) PMID:34250083
- stt4: stt4delta (deletion, cell growth assay) PMID:34250083
- sty1: sty1delta (deletion, competitive growth assay) PMID:35820914
- sua1: sua1delta (deletion, competitive growth assay) PMID:35820914
- sur2: sur2-L1 (amino_acid_mutation, Not assayed or wild type, cell growth assay) PMID:34114004; sur2delta (deletion, cell growth assay) PMID:34114004
- svf2: svf2delta (deletion, competitive growth assay) PMID:35820914
- swc2: swc2delta (deletion, cell growth assay) PMID:34250083
- swc3: swc3delta (deletion, cell growth assay) PMID:34250083
- swc5: swc5delta (deletion, cell growth assay) PMID:34250083
- swi5: swi5delta (deletion, cell growth assay) PMID:34250083
- swr1: swr1delta (deletion, cell growth assay) PMID:34250083
- syj2 (inositol-1,4,5-trisphosphate 5-phosphatase 2): syj2delta (deletion, cell growth assay) PMID:34250083
- sym1: sym1delta (deletion, cell growth assay) PMID:34250083
- tac1: tac1delta (deletion, cell growth assay) PMID:34250083
- tad1: tad1delta (deletion, cell growth assay) PMID:34250083
- tco89: tco89delta (deletion, cell growth assay) PMID:34250083; tco89delta (deletion, cell growth assay) PMID:28281664; tco89delta (deletion, cell growth assay) PMID:23551936
- tdh1: tdh1delta (deletion, competitive growth assay) PMID:35820914
- tfx1 (translin family protein): tfx1delta (deletion, cell growth assay) PMID:34250083
- tif308: tif308delta (deletion, cell growth assay) PMID:34984977
- tim18: sdh4delta (deletion, cell growth assay) PMID:24463365
- tit1: tit1delta (deletion, competitive growth assay) PMID:35820914
- tlc4: tlc4delta (deletion, cell growth assay) PMID:34250083
- tls1 (splicing factor Tls1): tls1delta (deletion, cell growth assay) PMID:34250083; tls1delta (deletion, competitive growth assay) PMID:35820914
- toe1: toe1delta (deletion, cell growth assay) PMID:34250083
- toe4: toe4delta (deletion, cell growth assay) PMID:34250083
- top1: top1delta (deletion, cell growth assay) PMID:34250083
- tor1: tor1delta (deletion, competitive growth assay) PMID:35820914; tor1delta (deletion, cell growth assay) PMID:41258116; tor1delta (deletion, cell growth assay) PMID:23640107
- tor2: tor2-L2048S (amino_acid_mutation, Not assayed or wild type, cell growth assay) PMID:31833215
- tos4 (transcription factor): tos4delta (deletion, competitive growth assay) PMID:35820914
- tpp1: tpp1delta (deletion, competitive growth assay) PMID:35820914
- tps1: tps1delta (deletion, competitive growth assay) PMID:35820914
- tps3: tps3delta (deletion, cell growth assay) PMID:34984977
- trm12: trm12delta (deletion, cell growth assay) PMID:34250083
- trm401: trm401delta (deletion, competitive growth assay) PMID:35820914
- trm6: trm6delta (deletion, competitive growth assay) PMID:35820914
- trm732 (tRNA methylation protein): trm732delta (deletion, cell growth assay) PMID:34250083
- trp1322: trp1322delta (deletion, cell growth assay) PMID:34250083
- tsp0: tsp0+ (wild_type, Overexpression, cell growth assay) PMID:23640107; tsp0delta (deletion, cell growth assay) PMID:34250083
- tup12: tup12delta (deletion, competitive growth assay) PMID:35820914
- tvp15: tvp15delta (deletion, competitive growth assay) PMID:35820914
- tyw1: tyw1delta (deletion, cell growth assay) PMID:34250083
- tyw3: tyw3delta (deletion, cell growth assay) PMID:34250083
- uba42: uba42delta (deletion, competitive growth assay) PMID:35820914
- ubc12 (NEDD8-conjugating enzyme Ubc12): ubc12delta (deletion, competitive growth assay) PMID:35820914
- ubi3 (ubiquitin-40S ribosomal protein S31 fusion protein): ubi3delta (deletion, competitive growth assay) PMID:35820914
- ubi5: ubi5delta (deletion, cell growth assay) PMID:34250083
- ubp16: ubp16delta (deletion, competitive growth assay) PMID:35820914
- ubp3: ubp3delta (deletion, cell growth assay) PMID:34250083; ubp3delta (deletion, competitive growth assay) PMID:35820914
- ubp8 (SAGA complex ubiquitin Ubp8): ubp8delta (deletion, cell growth assay) PMID:34250083
- uck2: uck2delta (deletion, cell growth assay) PMID:24463365
- ugp1: ugp1delta (deletion, competitive growth assay) PMID:35820914
- ure4 (urease accessory protein UreD): ure4delta (deletion, cell growth assay) PMID:24463365
- urg1 (GTP cyclohydrolase II): urg1delta (deletion, cell growth assay) PMID:34250083
- urg2: urg2delta (deletion, cell growth assay) PMID:34250083; urg2delta (deletion, competitive growth assay) PMID:35820914
- urg3: urg3delta (deletion, competitive growth assay) PMID:35820914
- uvi31: uvi31delta (deletion, competitive growth assay) PMID:35820914
- vac14 (phosphatidylinositol synthesis protein): vac14delta (deletion, cell growth assay) PMID:34250083
- vac8: vac8delta (deletion, cell growth assay) PMID:34250083
- vhc1: vhc1delta (deletion, cell growth assay) PMID:34250083
- vip1: vip1delta (deletion, competitive growth assay) PMID:35820914
- vma1: vma1+ (wild_type, Overexpression, cell growth assay) PMID:23521895
- vps45: vps45delta (deletion, competitive growth assay) PMID:35820914
- vps66: vps66delta (deletion, competitive growth assay) PMID:35820914
- vps71: vps71delta (deletion, cell growth assay) PMID:34250083
- vtc2: vtc2delta (deletion, cell growth assay) PMID:34250083; vtc2delta (deletion, competitive growth assay) PMID:35820914
- vts1: vts1delta (deletion, competitive growth assay) PMID:35820914
- wat1: wat1delta (deletion, cell growth assay) PMID:39910760
- wdr44: wdr44delta (deletion, cell growth assay) PMID:34250083; wdr44delta (deletion, competitive growth assay) PMID:35820914
- wis1: wis1-DD (amino_acid_mutation, Not assayed or wild type, cell growth assay) PMID:20075862
- wis2: wis2delta (deletion, competitive growth assay) PMID:35820914
- xap5: xap5delta (deletion, cell growth assay) PMID:34250083
- xpa1: xpa1delta (deletion, cell growth assay) PMID:34250083
- yak3: yak3delta (deletion, cell growth assay) PMID:34250083
- yap18: yap18delta (deletion, cell growth assay) PMID:34250083
- yhm2: yhm2delta (deletion, cell growth assay) PMID:34250083
- yih1: yih1delta (deletion, cell growth assay) PMID:34250083
- yip5: yip5delta (deletion, competitive growth assay) PMID:35820914
- yme1: yme1delta (deletion, Other) PMID:35820914
- ymr1: ymr1delta (deletion, cell growth assay) PMID:34250083
- ynd1: ynd1delta (deletion, cell growth assay) PMID:34250083
- ypa1: ypa1delta (deletion, competitive growth assay) PMID:35820914
- zip3: zip3delta (deletion, cell growth assay) PMID:34250083
- zrg17: zrg17delta (deletion, cell growth assay) PMID:24463365
- zta1: zta1delta (deletion, cell growth assay) PMID:34250083

Phenotype: increased viability in stationary phase
A cell population phenotype in which a larger than normal proportion of cells in the population remains viable after entering stationary phase.
Identifier: FYPO:0001309
Synonyms: increased cell population viability in stationary phase; increased longevity
Parent terms: is a abnormal phenotype; is a cell population viability
Child terms with annotated genes: increased viabilitiy in stationary phase upon glucose starvation (2)
